Disease: stomach cancer (part 3 of 3)
Species: Mus musculus
Database: Rat Genome Database disease ontology annotations
Description: A gastrointestinal system cancer that is located in the stomach.
Identifier: DOID:10534
Synonyms: cancer of stomach; gastric cancer; gastric cancers; stomach cancers
Parent terms: is a gastrointestinal system cancer; is a Stomach Neoplasms
Child terms with annotated genes: diffuse gastric cancer (5); cardia cancer (2); stomach carcinoma (98)
Evidence codes: IAGP association of genotype and phenotype; IDA direct assay; IGI genetic interaction; IMP mutant phenotype; ISO sequence orthology

Genes annotated directly: ISO from ClinVar, continued:
Inca1 Incenp Inf2 Ing3 Ino80 Ino80c Ino80d Ino80e Inpp4b Inpp5a Inpp5b Inpp5e Inpp5f Inpp5k Inppl1 Insc Insr Ints1 Ints10 Ints12 Ints13 Ints14 Ints15 Ints2 Ints3
Ints4 Ints6 Ints6l Ints7 Ints8 Ipo5 Ipo7 Ipo8 Ipo9 Ipp Iqcb1 Iqce Iqcg Iqgap1 Iqgap2 Iqgap3 Iqub Irag1 Irak1 Irak2 Irak3 Ireb2 Irf2 Irf9 Isg20
Isl1 Isl2 Isoc2a Ist1 Itfg1 Itfg2 Itga11 Itga2 Itga3 Itga7 Itga9 Itgae Itgam Itgav Itgax Itgb1 Itgb2 Itgb4 Itgb5 Itgb6 Itgb8 Itih1 Itih2 Itih3 Itih4
Itih5 Itih6 Itk Itm2c Itpkb Itpr3 Itprid2 Itprip Itpripl1 Itsn1 Ivns1abp Iws1 Jakmip3 Jaml Jarid2 Jhy Jmjd1c Jmjd8 Jmy Josd1 Jph1 Kalrn Kank2 Kansl1 Kars1
Kash5 Kat14 Kat2a Kat6a Kat6b Kat7 Katna1 Katnal1 Katnal2 Katnb1 Katnbl1 Kbtbd4 Kcna2 Kcnab3 Kcnc4 Kcnd3 Kcnh1 Kcnh3 Kcnh4 Kcnh5 Kcnh6 Kcnh8 Kcnj15 Kcnk6 Kcnk9
Kcnma1 Kcnmb3 Kcnn1 Kcnq4 Kcnt1 Kcnu1 Kcnv1 Kctd16 Kctd17 Kctd18 Kdelr1 Kdelr2 Kdelr3 Kdg4 Kdm2b Kdm3a Kdm3b Kdm4c Kdm5a Kdm5b Kdm5d Kdm6b Kdm8 Keap1 Kel
Khdc4 Khdrbs1 Khnyn Khsrp Kif11 Kif12 Kif13a Kif13b Kif14 Kif15 Kif17 Kif1a Kif1b Kif20a Kif21a Kif21b Kif23 Kif27 Kif2c Kif3a Kif4 Kif5b Kif6 Kif7 Kif9
Kifap3 Kifc1 Kifc3 Kin Kirrel2 Kirrel3 Klc1 Klc3 Klf11 Klf12 Klf2 Klf3 Klf4 Klhdc2 Klhdc3 Klhdc4 Klhdc8b Klhl1 Klhl17 Klhl21 Klhl24 Klhl25 Klhl3 Klhl35 Klhl36
Klhl5 Klk15 Klk4 Klrd1 Kmo Kmt2a Kmt2b Kmt2e Kmt5b Kndc1 Knstrn Kntc1 Kpna2 Kpna6 Krabd5 Krcc1 Krit1 Krt18 Krt2 Krt20 Krt24 Krt34 Krt5 Krt6b Krt7
Krt8 Krtcap2 Ksr1 Ksr2 Ktn1 Kynu L1cam L1td1 L2hgdh L3mbtl2 L3mbtl3 L3mbtl4 Lad1 Lair1 Lama1 Lama3 Lamb3 Lamc1 Lamc2 Lamc3 Lamp1 Lamp5 Lap3 Laptm4a Laptm4b
Laptm5 Large1 Larp1 Larp4 Larp7 Lars2 Lats1 Lbp Lbr Lclat1 Lcn12 Lcn15 Lcn6 Lcn8 Ldb3 Ldha Ldhb Ldhd Ldlr Lemd3 Leng8 Leo1 Lepr Letmd1 Lfng
Lgals1 Lgals3 Lgals9 Lgalsl Lgi3 Lgmn Lgr4 Lgr6 Lgsn Lhfpl5 Lhpp Lifr Lig3 Lilrb4b Limch1 Limk2 Lin54 Lin7b Lin7c Lin9 Lins1 Lipc Lipg Liph Litaf
Llgl2 Llph Lmbr1 Lmbr1l Lmbrd1 Lmbrd2 Lmcd1 Lmf2 Lmna Lmnb1 Lmntd1 Lmntd2 Lmo1 Lmo4 Lmo7 Lmtk2 Lmtk3 Lnx1 Lnx2 Lonp1 Lonrf1 Lonrf2 Lonrf3 Loxl2 Loxl3
Lpar1 Lpar3 Lpar5 Lpcat1 Lpcat2 Lpcat4 Lpin2 Lrch1 Lrch4 Lrif1 Lrig1 Lrig3 Lrp1 Lrp10 Lrp2 Lrp3 Lrp6 Lrp8 Lrpap1 Lrpprc Lrrc2 Lrrc27 Lrrc34 Lrrc40 Lrrc41
Lrrc42 Lrrc45 Lrrc46 Lrrc47 Lrrc49 Lrrc58 Lrrcc1 Lrrfip1 Lrrk1 Lrrk2 Lrrn4cl Lst1 Ltap1 Ltbp1 Ltbr Ltf Ltk Ltn1 Ltv1 Luc7l3 Luzp2 Lvrn Ly6e Ly6g5b Ly6h
Ly9 Lyar Lypd3 Lypd4 Lyplal1 Lyst Lyz2 Lzic Lztfl1 Lzts3 M6pr Macf1 Macrod2 Macroh2a1 Mad1l1 Mad2l2 Madd Mael Magi1 Magi2 Magix Magohb Magt1 Mak16 Malt1
Mamdc4 Mamld1 Man1b1 Man2a1 Man2a2 Man2b1 Man2b2 Man2c1 Manea Map1b Map1lc3b Map2k4 Map2k5 Map3k13 Map3k15 Map3k19 Map3k21 Map3k4 Map3k6 Map3k7 Map3k9 Map4 Map4k2 Map4k3 Map4k5
Map6 Map6d1 Map7 Map7d1 Map7d3 Map9 Mapk1 Mapk11 Mapk13 Mapk14 Mapk15 Mapk6 Mapk7 Mapk8 Mapk8ip3 Mapk9 Mapkap1 Mapkapk2 Mapkapk3 Mapkapk5 Mapre2 Marchf5 Marchf7 Marco Marf1
Mark1 Mark2 Mark3 Mark4 Mars1 Marveld2 Mast2 Mast3 Mat1a Matcap1 Matcap2 Matk Matn1 Mau2 Mavs Mbd1 Mbd3 Mbd5 Mbd6 Mblac2 Mbnl1 Mbnl2 Mboat1 Mboat2 Mboat7
Mbp Mbtd1 Mbtps1 Mcam Mcat Mcf2 Mcf2l Mcm10 Mcm3 Mcm3ap Mcm4 Mcm5 Mcm6 Mcm7 Mcm8 Mcmbp Mcoln1 Mcrip2 Mcrs1 Mctp1 Mcts1 Mcur1 Mdga1 Mdga2 Mdm2
Mdn1 Me1 Me3 Mecom Med12l Med13l Med14 Med15 Med17 Med22 Med24 Med25 Med26 Med27 Med4 Med8 Mef2d Megf10 Megf11 Meiob Meioc Meis2 Meis3 Melk Mep1a
Mep1b Mepce Metap1 Metap1d Metap2 Mettl13 Mettl14 Mettl16 Mettl17 Mettl21c Mettl22 Mettl27 Mettl5 Mettl6 Mettl9 Mfap5 Mff Mfn1 Mfng Mfsd1 Mfsd11 Mfsd12 Mfsd2a Mfsd2b Mga
Mgam Mgat4a Mgat4b Mgme1 Mia Mia2 Mia3 Mib2 Mical1 Mical2 Mical3 Micall1 Mid2 Midn Mier1 Mier2 Miga1 Mill2 Mims1 Mindy2 Mindy3 Mink1 Mios Mipep Mir17hg
Mis18bp1 Miso1 Misp Mkln1 Mknk2 Mks1 Mlh3 Mlkl Mllt1 Mllt10 Mllt6 Mlxip Mlxipl Mmd Mmel1 Mmp12 Mmp13 Mmp2 Mmp8 Mmut Mnd1 Mnmip1 Mob1b Mob3b Mob3c
Mobp Mocos Mocs2 Mog Mogat1 Mogat2 Mok Mon1b Mon2 Morc1 Morc4 Morf4l1 Morn3 Mov10 Moxd1 Mpc1 Mpg Mphosph10 Mphosph6 Mphosph8 Mphosph9 Mpi Mpig6b Mpp1 Mpp3
Mpp4 Mpp7 Mppe1 Mprip Mpv17 Mrc2 Mre11a Mrgprf Mro Mroh1 Mroh5 Mroh6 Mrpl10 Mrpl13 Mrpl14 Mrpl19 Mrpl2 Mrpl23 Mrpl28 Mrpl35 Mrpl37 Mrpl39 Mrpl50 Mrpl52 Mrpl53
Mrpl55 Mrpl9 Mrps10 Mrps15 Mrps18b Mrps21 Mrps23 Mrps25 Mrps31 Mrps9 Mrrf Mrs2 Mrtfb Mrto4 Ms4a13 Ms4a14 Ms4a4a Msh3 Msh4 Msi1 Msi2 Msl1 Msl3 Msln Msn
Msr1 Mst1r Msx2 Mta1 Mta2 Mtap Mtch1 Mtch2 Mtcl1 Mterf1b Mterf3 Mtfmt Mtg1 Mthfd1 Mthfd1l Mthfsd Mtm1 Mtmr10 Mtmr11 Mtmr14 Mtmr3 Mtmr6 Mtres1 Mtrex Mtrf1l
Mtss2 Mtus1 Mtx3 Muc1 Muc13 Muc16 Muc17 Muc2 Muc4 Muc5b Muc6 Mug5 Mul1 Mus81 Musk Mvb12b Mvp Mx1 Mxd4 Mxi1 Mxra8 Myadml2 Myb Mybbp1a Mybl1
Mybl2 Myct1 Myh10 Myh14 Myh15 Myh7 Myh9 Myl1 Myl12b Myl2 Myl6 Mylk4 Mynn Myo15a Myo16 Myo18a Myo18b Myo19 Myo1a Myo1b Myo1c Myo1d Myo1e Myo1f Myo1g
Myo3a Myo5a Myo5b Myo5c Myo7b Myof Myom1 Myom2 Myom3 Myoz2 Mypn Mzt1 N4bp1 N4bp2 N4bp2l2 Naa15 Naa16 Naa20 Naa25 Naa30 Naa40 Naaa Naaladl2 Nab1 Nabp1
Nabp2 Naca Nadk Nadsyn1 Naf1 Naga Nagk Nagpa Nalcn Nampt Nanos3 Nap1l1 Napa Napb Napepld Napg Naprt Nars1 Nasp Nat8l Nat9 Nav2 Nav3 Naxd Nbeal1
Nbeal2 Nbr1 Ncam1 Ncam2 Ncan Ncapd2 Ncapd3 Ncapg Ncaph Ncbp1 Nceh1 Nckap1 Nckap1l Nckap5 Ncln Ncoa3 Ncoa5 Ncoa6 Ncor2 Ncr3-ps Ndc1 Ndfip2 Ndor1 Ndrg2 Ndufa11
Ndufa9 Ndufab1 Ndufaf5 Ndufaf6 Ndufaf7 Ndufb5 Ndufc1 Ndufs1 Ndufs3 Ndufs4 Ndufs6 Ndufv1 Neb Necap2 Nectin4 Nedd4 Negr1 Neil2 Neil3 Nek1 Nek10 Nek3 Nek4 Nek5 Nek6
Nek8 Nelfb Nelfcd Nelfe Nell1 Nell2 Nemf Nemp2 Nenf Nes Neu1 Neu3 Neurl3 Neurl4 Nfasc Nfatc3 Nfatc4 Nfe2l1 Nfe2l2 Nfib Nfic Nfix Nfkbid Nfkbie Nfkbiz
Nfrkb Nfx1 Nfya Nfyb Ngly1 Nhlh2 Nhs Nhsl1 Niban1 Niban2 Niban3 Nid2 Nif3l1 Nin Ninl Nipal3 Nipsnap3b Nisch Nit2 Nkain4 Nkap Nkiras2 Nkpd1 Nkrf Nle1
Nln Nlrc4 Nlrc5 Nlrp12 Nlrp2 Nlrp3 Nlrp5 Nlrp6 Nme6 Nme7 Nme8 Nmi Nmt1 Noc2l Noc3l Noc4l Nol10 Nol11 Nol12 Nol6 Nol7 Nol8 Nom1 Nop14 Nop2
Nop56 Nop58 Nop9 Nos1 Nos1ap Nos2 Nosip Notch3 Notch4 Noxa1 Noxred1 Npas1 Npas2 Npat Npc1 Npc1l1 Npc2 Npepps Npffr1 Nphp1 Nphs2 Npl Npm1 Npm2 Npnt
Npr1 Npsr1 Nr1d1 Nr1d2 Nr1h3 Nr2c1 Nr2c2 Nr2c2ap Nr2f2 Nr4a1 Nr6a1 Nras Nrbf2 Nrbp1 Nrbp2 Nrcam Nrdc Nrg1 Nrk Nrn1 Nrp2 Nrxn3 Nsd2 Nsd3 Nsdhl
Nsfl1c Nsmaf Nsmce4a Nsun4 Nsun6 Nt5c Nt5c1a Nt5c2 Nt5dc1 Nt5dc2 Nt5dc3 Ntmt1 Ntn1 Ntrk1 Ntsr2 Nubp1 Nucb1 Nudc Nudt1 Nudt12 Nudt13 Nudt16l1 Nudt18 Nudt2 Nudt22
Nudt5 Nudt8 Nudt9 Nufip1 Nufip2 Numa1 Numbl Nup107 Nup133 Nup153 Nup155 Nup160 Nup188 Nup210 Nup210l Nup214 Nup35 Nup42 Nup50 Nup85 Nup98 Nupr1 Nupr2 Nwd1 Nxf1
Nxf3 Nxpe3 Nyap2 Oas3 Oaz2 Obi1 Obp2b Obscn Ocel1 Ociad1 Ociad2 Odad4 Odc1 Odf2l Odr4 Ofd1 Oga Ogdhl Ogfod3 Ogfr Ogfrl1 Ogg1 Oip5 Oit3 Ola1
Olfm3 Onecut2 Opa1 Opa3 Opcml Ophn1 Oplah Oprl1 Orc2 Orm1 Orm2 Ormdl3 Osbp Osbpl1a Osbpl3 Osbpl5 Osbpl7 Osbpl8 Osbpl9 Oser1 Osmr Ostf1 Otoa Otogl Otop3
Otud4 Otud5 Otud6b Otud7a Otulin Ovol2 Oxa1l Oxnad1 Oxsm Oxsr1 P2rx4 P3h4 P4ha1 P4hb Pa2g4 Pabpc1 Pacsin1 Pacsin2 Pacsin3 Padi4 Pafah1b1 Pafah1b2 Pafah2 Pag1 Paip1
Pak1ip1 Pak2 Pak4 Pald1 Palmd Pals2 Pam Pan2 Pan3 Pank1 Pank2 Pank4 Panx1 Panx2 Panx3 Papln Papola Pappa2 Papss1 Paqr3 Paqr5 Paqr6 Paqr8 Pard3 Pard3b
Parp14 Parp2 Parp3 Parp4 Parp8 Parp9 Parvg Pask Patj Patl1 Pax5 Paxbp1 Paxip1 Pbdc1 Pbld1 Pbrm1 Pbx1 Pbx2 Pbx4 Pcbp2 Pcbp4 Pccb Pcdh10 Pcdh11x Pcdh17
Pcdh18 Pcdh9 Pcf11 Pcgf6 Pcid2 Pcif1 Pclaf Pcm1 Pcmtd2 Pcnx3 Pcnx4 Pcolce Pcp4 Pcsk5 Pcsk6 Pcx Pcyox1l Pcyt1a Pdap1 Pdcd11 Pdcd4 Pdcd5 Pdcd6ip Pdcd7 Pde11a
Pde1b Pde1c Pde2a Pde3a Pde3b Pde4dip Pde6d Pde8a Pde8b Pde9a Pdgfa Pdia3 Pdia4 Pdia5 Pdia6 Pdk2 Pdk3 Pdk4 Pdlim1 Pdlim5 Pdlim7 Pds5a Pds5b Pdss1 Pdzd2
Pdzd7 Pdzrn3 Pdzrn4 Pelp1 Per1 Per2 Per3 Pes1 Pex11g Pex13 Pex19 Pex5 Pex5l Pex7 Pfas Pfdn4 Pfkfb2 Pfkfb3 Pfkl Pfkm Pfkp Pgap2 Pgap6 Pgd Pgf
Pggt1b Pgk1 Pglyrp1 Pglyrp4 Pgm2 Pgm2l1 Pgm3 Pgm5 Pgr Pgrmc1 Pgs1 Phactr1 Phactr2 Phactr3 Phactr4 Phaf1 Phc2 Phc3 Phf10 Phf13 Phf14 Phf19 Phf20 Phf20l1 Phf23
Phf8 Phka1 Phldb1 Phlpp2 Phrf1 Phtf2 Phyhd1 Pi16 Pi4ka Pias1 Pias4 Pibf1 Picalm Pid1 Pidd1 Pierce1 Piezo2 Pigf Pigk Pigo Pigr Pigs Pigv Pih1d1 Pik3c2a
Pik3c2b Pik3c2g Pik3c3 Pik3cb Pik3ip1 Pik3r1 Pik3r4 Pikfyve Pilra Pink1 Pip4k2b Pip5k1a Pip5k1c Pitpnb Pitpnm1 Pitpnm2 Pitrm1 Piwil1 Piwil2 Pkd1 Pkd1l1 Pkd1l3 Pkd2 Pkd2l2 Pkdcc
Pkhd1l1 Pkib Pkm Pkn1 Pkn2 Pkn3 Pknox1 Pkp3 Pkp4 Pla1a Pla2g15 Pla2g3 Pla2g4c Pla2g4d Pla2g6 Plaa Plac9 Plagl1 Plat Plaur Plb1 Plbd1 Plbd2 Plcb1 Plcb2
Plcb4 Plcd1 Plcd3 Plce1 Plcg1 Plch1 Plcxd1 Plcxd2 Pld1 Pld2 Pld3 Pld4 Plec Plekha2 Plekha4 Plekha5 Plekha6 Plekha7 Plekha8 Plekhg1 Plekhg2 Plekhg4 Plekhg6 Plekhg7-ps1 Plekhh2
Plekhm1 Plekhm2 Plekhn1 Plekhs1 Plin2 Plin3 Plk1 Plk2 Plk4 Plod1 Plod3 Plpbp Plpp1 Plpp2 Plppr1 Plppr4 Plrg1 Pls1 Pls3 Plscr1 Plscr4 Plscr5 Plxna1 Plxna2 Plxna3
Plxna4 Plxnb1 Plxnb2 Plxnb3 Plxnc1 Plxnd1 Pm20d2 Pmp2 Pmp22 Pmpca Pms1 Pnisr Pnliprp2 Pnmt Pnpla7 Pnpt1 Podn Podxl2 Pof1b Pofut2 Pofut3 Poglut1 Poglut3 Pola1 Pold1
Pold3 Poldip3 Pole2 Polm Polq Polr1a Polr1b Polr1c Polr2a Polr2b Polr2e Polr2g Polr3d Polr3e Polr3h Polrmt Pom121 Pomp Porcn Postn Potefam3e Pou2f1 Pou5f1 Pou6f2 Ppa1
Ppa2 Ppard Pparg Ppargc1a Ppargc1b Ppef1 Ppef2 Ppfia2 Ppfibp1 Ppfibp2 Pphln1 Ppig Ppil2 Ppil4 Ppip5k2 Ppl Ppm1b Ppm1d Ppm1g Ppm1h Ppm1m Ppp1r10 Ppp1r12a Ppp1r12c Ppp1r13l
Ppp1r14c Ppp1r14d Ppp1r16a Ppp1r21 Ppp1r36 Ppp1r7 Ppp1r9a Ppp2ca Ppp2r1a Ppp2r5c Ppp3ca Ppp3cb Ppp3cc Ppp4c Ppp4r2 Ppp4r3a Ppp4r3b Ppp5c Ppp6r1 Ppp6r2 Ppp6r3 Pprc1 Ppwd1 Pradc1 Prag1
Prdm1 Prdm10 Prdm2 Prdm8 Prdm9 Prdx2 Prdx3 Prdx4 Prelid1 Prelid2 Prepl Prex2 Prg2 Prickle4 Prim1 Prkaa1 Prkab2 Prkacb Prkca Prkcb Prkcd Prkcg Prkch Prkcsh Prkdc
Prkg1 Prkg2 Prkra Prkx Prlhr Prmt1 Prmt2 Prmt3 Prmt5 Prnp Prokr1 Prom1 Prom2 Pros1 Proser1 Prpf18 Prpf19 Prpf39 Prpf4 Prpf40a Prpf6 Prpf8 Prps1 Prps2 Prpsap2
Prr11 Prr14l Prr3 Prr5l Prrc1 Prrc2a Prrc2b Prrc2c Prss12 Prss16 Prune2 Prxl2b Psat1 Psd Psd3 Psd4 Psen1 Psen2 Psma3 Psma5 Psmb1 Psmb10 Psmb2 Psmb4 Psmb7
Psmc3 Psmd1 Psmd11 Psmd12 Psmd13 Psmd3 Psmd5 Psmd6 Psmd8 Psme3ip1 Psme4 Psors1c2 Psph Ptar1 Ptbp1 Ptbp2 Ptcd3 Ptch2 Ptchd3 Ptdss1 Ptges3 Ptgfrn Ptgis Ptgr1 Ptgr2
Ptgs1 Pth1r Ptk2b Ptma Ptp4a2 Ptpa Ptpdc1 Ptpn14 Ptpn18 Ptpn2 Ptpn3 Ptpn4 Ptpn5 Ptpn6 Ptpn7 Ptpra Ptprb Ptprd Ptpre Ptprf Ptprg Ptprh Ptprj Ptprk Ptprm
Ptprn2 Ptprr Ptprs Ptpru Ptprz1 Pts Pttg1ip Pum1 Pum2 Pus10 Pus7 Pusl1 Pvr Pvrig Pwp2 Pwwp3a Pxk Pxn Pxylp1 Pygl Pygo1 Pyroxd2 Qars1 Qdpr Qki
Qng1 Qrich2 Qser1 Qsox2 Qtgal Qtrt2 R3hdm1 R3hdm4 Rab11fip1 Rab11fip3 Rab11fip4 Rab12 Rab13 Rab1b Rab22a Rab23 Rab27b Rab31 Rab35 Rab37 Rab3gap1 Rab3gap2 Rab3ip Rab40c Rab5a
Rab5c Rabep1 Rabep2 Rabgap1 Rabgap1l Rabggta Rabggtb Rabif Rabl6 Racgap1 Rack1 Rad17 Rad18 Rad21 Rad23a Rad51 Rad51b Rad54b Rad9b Rai1 Rai14 Ralgapa1 Ralgapa2 Ralgapb Ralgds
Ralgps1 Ralgps2 Raly Ranbp10 Ranbp17 Ranbp2 Ranbp3 Ranbp9 Rangap1 Rap1a Rap1gap Rap1gds1 Rapgef1 Rapgef2 Rapgef3 Rapgef4 Rapgef6 Rapgefl1 Raph1 Rarres1 Rars1 Rasa3 Rasal1 Rasal2 Rasef
Rasgef1b Rasgef1c Rasgrf2 Rasgrp2 Rasgrp3 Rasgrp4 Rassf4 Rassf7 Raver1 Raver2 Rb1cc1 Rbbp4 Rbbp5 Rbbp6 Rbbp7 Rbbp8 Rbfox2 Rbl1 Rbl2 Rbm10 Rbm12b1 Rbm19 Rbm22 Rbm28 Rbm3
Rbm33 Rbm34 Rbm39 Rbm45 Rbm46 Rbm47 Rbm6 Rbms2 Rbmx2 Rbpms Rc3h1 Rc3h2 Rcan3 Rce1 Rcl1 Rcn1 Rcn2 Rcor3 Rdh13 Rdx Rec8 Reck Recql5 Reg1 Reg2
Rel Rela Relb Relch Relt Rem2 Reps1 Rer1 Rere Retreg2 Retreg3 Retsat Rev1 Rexo4 Rexo5 Rfc1 Rfc2 Rfc5 Rfk Rfng Rft1 Rftn1 Rfx2 Rfx3 Rfx5
Rfx7 Rfxank Rgl1 Rgl2 Rgmb Rgs1 Rgs10 Rgs11 Rgs12 Rgs2 Rgs3 Rgs6 Rhbdd2 Rhbdd3 Rhbdf1 Rhbdf2 Rhbdl2 Rhbg Rheb Rhebl1 Rhoa Rhoc Rhot1 Rhot2 Rhov
Rhpn1 Rhpn2 Ric1 Rif1 Rigi Rilpl1 Rimoc1 Rin1 Rin3 Ring1 Rinl Riok2 Ripk2 Ripk3 Ripor1 Ripor3 Rit2 Rlig1 Rmdn1 Rmnd5a Rnase11 Rnaseh2b Rnd3 Rnf11 Rnf111
Rnf114 Rnf123 Rnf128 Rnf13 Rnf130 Rnf135 Rnf14 Rnf144a Rnf145 Rnf146 Rnf150 Rnf157 Rnf17 Rnf180 Rnf182 Rnf207 Rnf212 Rnf213 Rnf214 Rnf216 Rnf217 Rnf220 Rnf227 Rnf31 Rnf38
Rnf39 Rnf40 Rnf44 Rnf5 Rnf7 Rnf8 Rngtt Rnh1 Rnmt Rnpepl1 Rnps1 Robo1 Robo3 Robo4 Rock2 Rom1 Romo1 Ror1 Ros1 Rp1l1 Rp9 Rpain Rpap1 Rpf1 Rpf2
Rpl11 Rpl12 Rpl14 Rpl18 Rpl22 Rpl27a Rpl3 Rpl34 Rpl35 Rpl37a Rpl38 Rpl39l Rpl41 Rpl6 Rpl7a Rpl7l1 Rpl8 Rpl9 Rplp0 Rplp2 Rpn1 Rpn2 Rpp30 Rprd2 Rps18
Rps21 Rps27 Rps27l Rps3 Rps3a1 Rps5 Rps6ka1 Rps6ka2 Rps6ka3 Rps6ka4 Rps6kb2 Rps7 Rps8 Rps9 Rptor Rpusd1 Rpusd3 Rpusd4 Rragb Rragd Rras Rras2 Rrbp1 Rrm1 Rrm2
Rrp1 Rrp12 Rrp15 Rrp7a Rrp8 Rsad1 Rsbn1 Rsbn1l Rsph1 Rsph14 Rspo2 Rspry1 Rsrc1 Rsrc2 Rsrp1 Rsu1 Rtbdn Rtca Rtcb Rtf1 Rtkn Rtraf Rufy2 Rundc3b Rusc2
Rusf1 Ruvbl2 Rwdd1 Rwdd4a Rxra Rybp Ryk Ryr1 Ryr3 S100a10 S100a13 Saal1 Sack1e Sacm1l Safb2 Samd14 Samd15 Samd4 Samd8 Samd9l Samhd1 Samm50 Sap130 Sap18 Sap30
Sap30bp Sar1a Sar1b Sardh Sarm1 Sars1 Sars2 Sash1 Sat1 Satb1 Satb2 Saxo2 Saxo4 Saxo5 Saxo6 Sbf2 Sbk2 Sbno1 Sbno2 Sc5d Scaf11 Scaf4 Scaf8 Scamp3 Scamp4
Scamp5 Scaper Scarb2 Scarf1 Scarf2 Scd2 Scel Scfd1 Scgn Scin Scml2 Scml4 Scn3a Scnn1a Scp2 Scrib Scrn1 Scrn3 Scube1 Scyl1 Scyl2 Scyl3 Sdad1 Sdc4 Sde2
Sdk1 Sdk2 Sds Sec13 Sec14l1 Sec22a Sec22c Sec23a Sec23b Sec23ip Sec24a Sec24b Sec24c Sec31a Sec31b Sec61b Sec61g Secisbp2l Seh1l Sel1l Sel1l2 Sel1l3 Selenoi Selp Sema3b
Sema3d Sema3f Sema4a Sema4b Sema4d Sema5a Sema6a Sema6b Sema6c Sema6d Sema7a Senp1 Senp5 Senp6 Sephs1 Sepsecs Septin11 Septin2 Septin6 Septin9 Serbp1 Sergef Serinc2 Serinc3 Serpina10
Serpinb8 Serpinc1 Serpine2 Serpini1 Sesn2 Sestd1 Setd1a Setd5 Setd6 Setd9-ps Setdb1 Sez6l Sez6l2 Sf1 Sf3a1 Sf3a2 Sf3b2 Sf3b3 Sf3b4 Sfi1 Sfmbt1 Sfmbt2 Sfswap Sfxn4 Sgf29
Sgip1 Sgk1 Sgms1 Sgsm1 Sgsm2 Sgtb Sh2d2a Sh2d3c Sh2d4a Sh2d5 Sh2d6 Sh3bgrl2 Sh3bp2 Sh3bp4 Sh3bp5l Sh3d19 Sh3gl1 Sh3kbp1 Sh3pxd2a Sh3pxd2b Sh3rf1 Sh3tc1 Sh3yl1 Shank2 Shc1
Shc2 Shc3 Shcbp1l Shf Shkbp1 Shld2 Shmt2 Shoc1 Shpk Shq1 Shroom2 Shtn1 Siae Siah3 Sidt1 Sidt2 Siglecf Sik1 Sik3 Sim2 Sipa1l1 Sipa1l2 Sipa1l3 Sirpb1a Sirpd
Sirt1 Sirt5 Sirt7 Six4 Ska3 Skap2 Skic3 Skic8 Skil Skp2 Slain2 Slamf9 Slc10a2 Slc10a7 Slc12a1 Slc12a2 Slc12a4 Slc12a6 Slc12a7 Slc12a8 Slc12a9 Slc13a3 Slc14a2 Slc15a2 Slc15a3
Slc15a4 Slc16a1 Slc16a7 Slc16a8 Slc16a9 Slc1a2 Slc1a7 Slc20a1 Slc20a2 Slc22a13b Slc22a14 Slc22a2 Slc22a3 Slc23a1 Slc23a3 Slc24a3 Slc24a4 Slc25a10 Slc25a12 Slc25a13 Slc25a26 Slc25a31 Slc25a40 Slc25a42 Slc26a11
Slc26a5 Slc26a8 Slc26a9 Slc27a1 Slc27a2 Slc27a3 Slc29a1 Slc2a10 Slc30a5 Slc30a8 Slc30a9 Slc33a2 Slc34a3 Slc35b1 Slc35b4 Slc35e3 Slc35f1 Slc36a1 Slc36a3 Slc37a1 Slc37a2 Slc38a1 Slc38a11 Slc38a2 Slc38a6
Slc38a7 Slc39a11 Slc39a6 Slc39a7 Slc3a2 Slc40a1 Slc41a2 Slc43a1 Slc43a2 Slc43a3 Slc44a2 Slc44a3 Slc44a5 Slc47a1 Slc49a3 Slc49a4 Slc4a2 Slc4a3 Slc4a4 Slc4a5 Slc4a8 Slc5a11 Slc5a5 Slc60a1 Slc66a3
Slc67a1 Slc67a2 Slc6a12 Slc6a13 Slc6a15 Slc6a16 Slc6a18 Slc6a20b Slc6a3 Slc6a7 Slc75a1 Slc7a11 Slc7a2 Slc7a6 Slc7a6os Slc7a7 Slc7a9 Slc8a1 Slc8a2 Slc9a1 Slc9a2 Slc9a4 Slc9a5 Slc9a7 Slc9a8
Slc9a9 Slc9b1 Slc9c1 Slco2b1 Slco3a1 Slco4c1 Slco5a1 Slco6c1 Slf2 Slfn5 Slirp Slit1 Slit2 Slk Slmap Sltm Slx4 Slx4ip Smad1 Smad2 Smad5 Smagp Smap2 Smarca2 Smarca4
Smarca5 Smarcad1 Smarcal1 Smarcc2 Smarcd1 Smarcd2 Smc1b Smc3 Smc5 Smc6 Smdt1 Smg1 Smg5 Smg6 Smg7 Smg9 Smim29 Smlr1 Smndc1 Smpdl3a Smpdl3b Sms Smtnl1 Smtnl2 Smu1
Smurf1 Smurf2 Smyd1 Smyd2 Smyd3 Smyd4 Snapc1 Snapc4 Snapin Snca Snd1 Snhg5 Snorc Snph Snrnp27 Snrnp70 Snrpb Snrpc Snrpd2 Sntb1 Sntb2 Sntg2 Snx1 Snx10 Snx13
Snx16 Snx2 Snx21 Snx24 Snx25 Snx27 Snx29 Snx4 Snx6 Snx7 Soat1 Sorbs1 Sorcs1 Sorcs2 Sorl1 Sox5 Sp1 Sp100 Spa17 Spaca3 Spag1 Spag16 Spag17 Spag4 Spag5
Spag9 Sparcl1 Spata13 Spata17 Spata25 Spatc1 Spats2 Spats2l Spc24 Spcs2 Spdl1 Spdye4a Specc1 Spef2 Speg Spen Spidr Spindoc Spink5 Spink6 Spink8 Spint1 Spire2 Spmip3 Spns2
Spocd1 Spon1 Spopl Sppl2a Sppl3 Sptbn4 Sptbn5 Sptlc1 Spx Sqor Sqstm1 Sra1 Srbd1 Srcap Srd5a1 Srd5a2 Srd5a3 Srebf1 Srebf2 Srek1ip1 Srfbp1 Srgap1 Srm Srms Srp68
Srp72 Srpk1 Srpra Srprb Srr Srrm1 Srrm2 Srrm3 Srrt Srsf4 Srsf6 Srsf7 Ss18 Ssbp2 Ssbp3 Ssc5d Ssr2 Ssrp1 Ssu2 Ssx2ip St14 St3gal1 St6galnac2 St7 St8sia4
St8sia6 Stab1 Stab2 Stag1 Stag3 Stam2 Stambpl1 Stap2 Stard13 Stard3nl Stard7 Stat1 Stat2 Stat4 Stat5b Stau2 Stc2 Steap3 Stil Stim2 Stk10 Stk11ip Stk25 Stk31 Stk33
Stk36 Stk38l Stk39 Stkld1 Stn1 Stoml3 Stox2 Stpg2 Strap Strbp Strc Strip1 Strn Strn3 Strn4 Sts Stub1 Stx17 Stx18 Stx1a Stx4a Stx6 Stxbp1 Stxbp2 Stxbp4
Stxbp5l Styx Styxl1 Sucla2 Suco Sugp1 Sugt1 Sulf1 Sulf2 Sult1b1 Sult1c2 Sumf2 Sumo1 Sun5 Supt16 Supt20 Supt3 Supt5 Supt6 Susd2 Susd6 Suv39h1 Suz12 Sv2b Svep1
Svil Swi5 Syap1 Sybu Sycp1 Sycp2 Sycp3 Syde2 Syk Sympk Syn3 Syncrip Syndig1l Syne3 Syngr4 Synj2 Synpo Synpo2 Synrg Sypl2 Syt10 Syt15 Sytl2 Sytl3 Syvn1
Tab2 Tac4 Tacc2 Tacc3 Tada2a Taf15 Taf1a Taf1b Taf1c Taf2 Taf4 Taf4b Taf5 Taf6 Taf8 Taf9b Tafa2 Tafa5 Tagln2 Tamm41 Tanc1 Taok2 Taok3 Tap1 Tapbpl
Tapt1 Tarbp1 Tarbp2 Tardbp Tars1 Tars2 Tars3 Tas1r3 Tasor Tasor2 Tasp1 Tatdn1 Tatdn2 Tbc1d1 Tbc1d10a Tbc1d13 Tbc1d14 Tbc1d15 Tbc1d16 Tbc1d2 Tbc1d22a Tbc1d23 Tbc1d31 Tbc1d32 Tbc1d5
Tbc1d8 Tbc1d9 Tbc1d9b Tbcb Tbccd1 Tbcd Tbck Tbl1x Tbl3 Tbpl1 Tbrg4 Tbx1 Tbx2 Tc2n Tcea2 Tceal7 Tcerg1 Tcerg1l Tcf12 Tcf25 Tcf4 Tcf7 Tcf7l1 Tcf7l2 Tcof1
Tcp1 Tcp11l1 Tcp11l2 Tcta Tctn2 Tdo2 Tdrd5 Tdrd7 Tead1 Tead3 Tead4 Tec Tecpr1 Tecpr2 Tedc1 Tedc2 Tefm Tekt5 Telo2 Tenm1 Tenm2 Tent2 Tent4a Tent4b Terf2
Tesk1 Tesk2 Tesmin Tet1 Tex10 Tex12 Tex2 Tex261 Tex264 Tex29 Tex9 Tfam Tfap2a Tfap2c Tfdp1 Tfdp2 Tgds Tgfa Tgfb3 Tgfbi Tgfbr3 Tgfbrap1 Tgif1 Tgm5 Thap2
Thap3 Thap4 Thbs1 Thnsl2 Thoc1 Thoc2 Thoc5 Thoc6 Thop1 Thrap3 Thsd7a Thsd7b Thumpd2 Thumpd3 Thyn1 Tia1 Tial1 Tiam1 Tie1 Tigd3 Timcc Timeless Timm10b Timm17a Timmdc1
Tiparp Tiprl Tjap1 Tjp1 Tjp3 Tk2 Tkt Tle2 Tle5 Tle6 Tlk1 Tll1 Tln1 Tln2 Tlr5 Tm4sf4 Tm7sf3 Tm9sf1 Tm9sf2 Tm9sf3 Tm9sf4 Tma16 Tmc2 Tmc4 Tmc5
Tmc6 Tmc7 Tmc8 Tmcc3 Tmco6 Tmed10 Tmed2 Tmed6 Tmem106b Tmem106c Tmem120a Tmem120b Tmem130 Tmem131 Tmem131l Tmem132d Tmem135 Tmem143 Tmem144 Tmem145 Tmem147 Tmem156 Tmem160 Tmem161b Tmem167
Tmem168 Tmem171 Tmem176a Tmem176b Tmem181a Tmem182 Tmem184a Tmem184c Tmem19 Tmem198 Tmem215 Tmem216 Tmem222 Tmem225 Tmem243 Tmem245 Tmem254 Tmem255a Tmem266 Tmem273 Tmem278 Tmem33 Tmem38a Tmem39a Tmem41b
Tmem44 Tmem50a Tmem51 Tmem52 Tmem59 Tmem62 Tmem63a Tmem63b Tmem63c Tmem68 Tmem70 Tmem71 Tmem87a Tmem87b Tmem8b Tmem9 Tmem91 Tmem94 Tmem97 Tmem98 Tmem9b Tmpo Tmprss11a Tmprss15 Tmprss4
Tmprss5 Tmprss6 Tmprss7 Tmtc2 Tmtc3 Tmtc4 Tmx1 Tmx3 Tnc Tnfaip1 Tnfrsf10b Tnfrsf11b Tnfrsf14 Tnfrsf19 Tnfrsf23 Tnfrsf8 Tnik Tnip3 Tnk2 Tnks Tnks2 Tnn Tnni2 Tnnt2 Tnpo1
Tnpo2 Tnr Tnrc18 Tnrc6a Tnrc6b Tnrc6c Tns1 Tns2 Tns3 Tns4 Tom1l1 Tomm40l Tomm70a Tonsl Top2b Top3b Topbp1 Tox3 Tox4 Tpcn1 Tpcn2 Tpgs2 Tph1 Tph2 Tpm2
Tpm4 Tpp2 Tpra1 Tpt1 Tpte Tpx2 Tra2b Trabd Traf2 Traf3 Traf5 Traf7 Trafd1 Traj18 Trak1 Tram1 Trank1 Trap1 Trappc1 Trappc10 Trappc13 Trappc14 Trappc6b Trappc8 Trdmt1
Trdn Treh Trem1 Treml2 Trerf1 Trhde Trib1 Trib3 Trim14 Trim17 Trim24 Trim28 Trim31 Trim33 Trim37 Trim41 Trim45 Trim65 Trim69 Trio Trip10 Trip6 Trmt1 Trmt10a Trmt10b
Trmt11 Trmt1l Trmt2a Trmt2b Trmu Trp53bp1 Trp53bp2 Trp53i13 Trp53inp2 Trpa1 Trpc4 Trpm1 Trpm2 Trpm5 Trpm6 Trpm7 Trpt1 Trpv1 Trpv3 Trrap Trub1 Tsacc Tsc1 Tsc22d3 Tsen34
Tshz2 Tspan15 Tspan4 Tspan8 Tspoap1 Tstd1 Tstd2 Tstd3 Ttc1 Ttc12 Ttc13 Ttc14 Ttc17 Ttc21a Ttc21b Ttc23 Ttc27 Ttc3 Ttc39a Ttc5 Ttc7 Ttc8 Tti1 Ttk Ttll10
Ttll11 Ttll2 Ttll5 Ttll9 Tuba1a Tuba1b Tuba1c Tubd1 Tube1 Tubgcp3 Tubgcp4 Tubgcp5 Tuft1 Tulp2 Tulp3 Tulp4 Tut4 Tut7 Txlna Txlng Txndc11 Txndc16 Txndc9 Txnl4b Txnrd1
Txnrd2 Tyk2 Tymp Tyro3 Tyw3 U2af1 U2af2 U2surp Uaca Uap1 Uba2 Uba3 Uba6 Uba7 Ubac2 Ubap2l Ubash3a Ubash3b Ube2c Ube2d2a Ube2d4 Ube2i Ube2j2 Ube2l3 Ube2q2
Ube2r2 Ube2s Ube2u Ube2z Ube3c Ube4a Ube4b Ubfd1 Ubl3 Ubl5 Ubl7 Ubn1 Ubn2 Ubqln1 Ubr1 Ubr2 Ubr3 Ubtd2 Ubxn10 Ubxn4 Ubxn6 Ubxn7 Uchl1 Uck1 Uckl1
Ucp3 Uevld Ufc1 Ufl1 Ufm1 Ugcg Ugdh Uggt1 Uggt2 Ugp2 Uhrf1 Uhrf2 Uimc1 Ulbp3 Ulk1 Ulk2 Ulk3 Ulk4 Unc119 Unc13b Unc13d Unc45a Unc45b Unc50 Unc5a
Unc5b Unc5c Unc5cl Unc93b1 Unk Upf1 Upf2 Upk1b Upk3a Upk3b Upp1 Uqcrc1 Uqcrq Urb1 Urb2 Urm1 Uroc1 Usb1 Usf1 Usf3 Uso1 Usp10 Usp12 Usp13 Usp14
Usp19 Usp20 Usp22 Usp24 Usp30 Usp31 Usp32 Usp33 Usp34 Usp35 Usp36 Usp37 Usp38 Usp40 Usp43 Usp45 Usp47 Usp48 Usp54 Usp6nl Usp7 Usp9x Usp9y Uspl1 Utp15
Utp18 Utp20 Utp25 Utp4 Utp6 Utrn Uty Uvrag Uxs1 Vac14 Vamp7 Vangl1 Vangl2 Vapa Vars1 Vars2 Vasp Vat1l Vav2 Vav3 Vax2 Vcam1 Vcpip1 Vdac1 Vdac2
Vdac3 Vdr Vegfb Veph1 Vezf1 Vezt Vgll2 Vil1 Vill Vip Vipr1 Virma Vit Vldlr Vma22 Vmn1r66 Vmp1 Vopp1 Vps13c Vps13d Vps16 Vps26a Vps26c Vps28 Vps33a
Vps36 Vps37a Vps39 Vps41 Vps4a Vps50 Vps51 Vps53 Vps54 Vps8 Vrk3 Vsig10 Vsig2 Vsnl1 Vstm5 Vsx1 Vwa2 Vwa5a Vwa5b2 Vwa7 Vwa8 Wac Wapl Wasf3 Washc2
Washc4 Washc5 Wasl Wbp11 Wbp2 Wbp2nl Wdfy1 Wdfy3 Wdfy4 Wdr12 Wdr17 Wdr19 Wdr24 Wdr25 Wdr27 Wdr31 Wdr33 Wdr38 Wdr4 Wdr41 Wdr43 Wdr45b Wdr47 Wdr48 Wdr49
Wdr54 Wdr55 Wdr6 Wdr7 Wdr72 Wdr75 Wdr90 Wdr91 Wdsub1 Wfdc1 Wfdc6a Wipi2 Wiz Wnk2 Wnk3 Wnt11 Wnt5a Wnt5b Wrap53 Wrap73 Wtip Wwc1 Wwc2 Wwox Wwp1
Wwp2 Xab2 Xirp2 Xist Xkr9 Xpa Xpo4 Xpo6 Xpo7 Xpot Xpr1 Xrcc3 Xrcc5 Xrcc6 Xrn1 Xrn2 Yars1 Ybx3 Yeats2 Yif1a Yif1b Yipf3 Yipf4 Yju2b Ykt6
Ylpm1 Yme1l1 Ypel3 Ythdc1 Ythdc2 Ythdf2 Ywhae Ywhaq Zan Zbbx Zbp1 Zbtb11 Zbtb14 Zbtb17 Zbtb21 Zbtb32 Zbtb38 Zbtb40 Zbtb41 Zbtb47 Zc2hc1c Zc3h12a Zc3h12c Zc3h14 Zc3h15
Zc3h18 Zc3h3 Zc3h4 Zc3h7a Zc3hav1 Zc3hc1 Zcchc14 Zcchc4 Zcchc7 Zcchc8 Zcwpw1 Zdhhc1 Zdhhc12 Zdhhc13 Zdhhc14 Zdhhc15 Zdhhc18 Zdhhc19 Zdhhc20 Zdhhc4 Zdhhc5 Zdhhc8 Zeb1 Zeb2 Zfand4
Zfand5 Zfand6 Zfas1 Zfat Zfc3h1 Zfhx3 Zfhx4 Zfp106 Zfp11 Zfp110 Zfp111 Zfp113 Zfp141 Zfp143 Zfp184 Zfp189 Zfp207 Zfp217 Zfp219 Zfp235 Zfp236 Zfp239 Zfp276 Zfp277 Zfp280c
Zfp280d Zfp30 Zfp334 Zfp335 Zfp341 Zfp358 Zfp36l2 Zfp395 Zfp41 Zfp410 Zfp423 Zfp445 Zfp449 Zfp454 Zfp469 Zfp512 Zfp536 Zfp558 Zfp574 Zfp592 Zfp598 Zfp606 Zfp608 Zfp628 Zfp638
Zfp64 Zfp667 Zfp69 Zfp7 Zfp711 Zfp729a Zfp747l1 Zfp773 Zfp777 Zfp800 Zfp82 Zfp821 Zfp827 Zfp846 Zfp953 Zfpm1 Zfr Zfta Zfx Zfyve1 Zfyve19 Zfyve9 Zgpat Zgrf1 Zhx3
Zkscan1 Zkscan14 Zkscan16 Zmat1 Zmiz1 Zmiz2 Zmpste24 Zmym1 Zmym2 Zmym4 Zmynd11 Zmynd15 Zmynd19 Zmynd8 Znfx1 Zng1 Znhit6 Znrf3 Zpbp Zpld1 Zpr1 Zranb1 Zscan2 Zscan20 Zscan21
Zscan22 Zswim5 Zswim8 Zup1 Zwint Zxdc Zyg11b Zzef1 Zzz3

Shown not to apply (5):
- Ercc1 : no association, ISO PMID:24793015
- Gstm1 : no association, ISO PMID:12406553; ISO PMID:24375038
- Il6 : no association, ISO PMID:28442395
- Kdr : no association, ISO PMID:30380970
- Mthfr (methylenetetrahydrofolate reductase): no association, ISO PMID:23183616; ISO PMID:24615072

Further genes annotated to more specific terms (25):
- Alb (albumin)
- Alx4 (aristaless-like homeobox 4)
- Amigo2 (adhesion molecule with Ig like domain 2)
- Apoc1 (apolipoprotein C-I)
- Apoc3 (apolipoprotein C-III)
- Bcl2l10 (Bcl2-like 10)
- Birc5 (baculoviral IAP repeat-containing 5)
- Birc7 (baculoviral IAP repeat-containing 7)
- Gpx4 (glutathione peroxidase 4)
- Hnrnpa0 (heterogeneous nuclear ribonucleoprotein A0)
- Kdm4a (lysine (K)-specific demethylase 4A)
- Lrrc56 (leucine rich repeat containing 56)
- Mdc1 (mediator of DNA damage checkpoint 1)
- Mir20a (microRNA 20a)
- Mmp1a (matrix metallopeptidase 1a (interstitial collagenase))
- Mmp1b (matrix metallopeptidase 1b (interstitial collagenase))
- Naip2 (NLR family, apoptosis inhibitory protein 2)
- Pmepa1 (prostate transmembrane protein, androgen induced 1)
- Psca (prostate stem cell antigen)
- Rnaset2a (ribonuclease T2A)
- Rtel1 (regulator of telomere elongation helicase 1)
- Sparc (secreted acidic cysteine rich glycoprotein)
- Stat5a (signal transducer and activator of transcription 5A)
- Stat6 (signal transducer and activator of transcription 6)
- Xiap (X-linked inhibitor of apoptosis)
